GO term: neuromast primordium migration
Species: Danio rerio
Database: Gene Ontology annotations
Description: The migration of a cluster of a relatively undifferentiated cell originating at specific cephalic placodes and depositing proneuromasts along a developing lateral line, from which the neuromasts will develop.
Identifier: GO:0048883
Synonyms: lateral line primordium migration
Parent terms: is a cell migration; part of lateral line development
Child terms with annotated genes: posterior lateral line neuromast primordium migration (17)
Aspect: biological process
Evidence codes: IMP mutant phenotype

Genes annotated directly (1):
- ntrk2b (neurotrophic tyrosine kinase, receptor, type 2b): acts upstream of or within, IMP PMID:25751404

Further genes annotated to more specific terms (17):
- src (SRC proto-oncogene, non-receptor tyrosine kinase)
- ackr3a (atypical chemokine receptor 3a)
- lbx2 (ladybird homeobox 2)
- ext2 (exostosin glycosyltransferase 2)
- hoxb8a (homeobox B8a)
- shtn3 (shootin 3)
- itchb (itchy E3 ubiquitin protein ligase b)
- gnb1a (G protein subunit beta 1a)
- anos1a (anosmin 1a)
- apc (APC regulator of WNT signaling pathway)
- insm1a (INSM transcriptional repressor 1a)
- fgf3 (fibroblast growth factor 3)
- epcam (epithelial cell adhesion molecule)
- mib1 (MIB E3 ubiquitin protein ligase 1)
- shtn1 (shootin 1)
- hmx3a (H6 family homeobox 3a)
- esr1 (estrogen receptor 1)
